Organism: Rattus norvegicus
Source: miEAA, GO Annotations mature

microRNAs (2):
- rno-miR-132-3p
- rno-miR-132-5p

microRNA set: negative regulation of interleukin-8 production (GO:0032717)
